Organism: Homo sapiens
Source: Harmonizome dataset DISEASES Text-mining Gene-Disease Association Evidence Scores
Set type: disease
Association: gene-disease associations from automated text-mining of biomedical literature
Measurement: association by text-mining

Genes (121):
- PBK (PDZ binding kinase)
- FBXO7 (F-box protein 7)
- MBD5 (methyl-CpG binding domain protein 5)
- PAX6 (paired box 6)
- TENT5D (terminal nucleotidyltransferase 5D)
- CTSF (cathepsin F)
- TAC1 (tachykinin precursor 1)
- TNC (tenascin C)
- DHX9 (DExH-box helicase 9)
- FN1 (fibronectin 1)
- IGF1 (insulin like growth factor 1)
- NID2 (nidogen 2)
- OGFR (opioid growth factor receptor)
- KERA (keratocan)
- KRT12 (keratin 12)
- IGHA2 (immunoglobulin heavy constant alpha 2 (A2m marker))
- AKR1B1 (aldo-keto reductase family 1 member B)
- FBN1 (fibrillin 1)
- MMP10 (matrix metallopeptidase 10)
- LACRT (lacritin)
- NID1 (nidogen 1)
- KIF21A (kinesin family member 21A)
- ITK (IL2 inducible T cell kinase)
- TGFB2 (transforming growth factor beta 2)
- DCN (decorin)
- MUC16 (mucin 16, cell surface associated)
- FBLIM1 (filamin binding LIM protein 1)
- JCHAIN (joining chain of multimeric IgA and IgM)
- IL1A (interleukin 1 alpha)
- BGN (biglycan)
- TGFBI (transforming growth factor beta induced)
- TJP1 (tight junction protein 1)
- AIRE (autoimmune regulator)
- POU2F1 (POU class 2 homeobox 1)
- SPATA21 (spermatogenesis associated 21)
- DR1 (down-regulator of transcription 1)
- LCN1 (lipocalin 1)
- FBLN2 (fibulin 2)
- PHOX2A (paired like homeobox 2A)
- LCAT (lecithin-cholesterol acyltransferase)
- UBIAD1 (UbiA prenyltransferase domain containing 1)
- PTPRF (protein tyrosine phosphatase receptor type F)
- LAX1 (lymphocyte transmembrane adaptor 1)
- CORO1A (coronin 1A)
- CSPG5 (chondroitin sulfate proteoglycan 5)
- TIMP1 (TIMP metallopeptidase inhibitor 1)
- SMC3 (structural maintenance of chromosomes 3)
- HLA-DMA (major histocompatibility complex, class II, DM alpha)
- HLA-C (major histocompatibility complex, class I, C)
- NGF (nerve growth factor)
- SRRM1 (serine and arginine repetitive matrix 1)
- DCXR (dicarbonyl and L-xylulose reductase)
- MMP9 (matrix metallopeptidase 9)
- MIP (major intrinsic protein of lens fiber)
- B2M (beta-2-microglobulin)
- GCNT2 (glucosaminyl (N-acetyl) transferase 2 (I blood group))
- ACOT13 (acyl-CoA thioesterase 13)
- STAP2 (signal transducing adaptor family member 2)
- PEX19 (peroxisomal biogenesis factor 19)
- ANXA2 (annexin A2)
- CHMP2A (charged multivesicular body protein 2A)
- ADAR (adenosine deaminase RNA specific)
- DNTT (DNA nucleotidylexotransferase)
- PRB3 (proline rich protein BstNI subfamily 3)
- PIGR (polymeric immunoglobulin receptor)
- HBEGF (heparin binding EGF like growth factor)
- VSX1 (visual system homeobox 1)
- FLNB (filamin B)
- TMSB4X (thymosin beta 4 X-linked)
- MATK (megakaryocyte-associated tyrosine kinase)
- NEB (nebulin)
- CYP4V2 (cytochrome P450 family 4 subfamily V member 2)
- MMP2 (matrix metallopeptidase 2)
- IFITM2 (interferon induced transmembrane protein 2)
- BMP4 (bone morphogenetic protein 4)
- CR2 (complement C3d receptor 2)
- COL4A1 (collagen type IV alpha 1 chain)
- TGFB1 (transforming growth factor beta 1)
- NOVA2 (NOVA alternative splicing regulator 2)
- TIE1 (tyrosine kinase with immunoglobulin like and EGF like domains 1)
- MAP1B (microtubule associated protein 1B)
- CHD7 (chromodomain helicase DNA binding protein 7)
- EGFR (epidermal growth factor receptor)
- DNAH8 (dynein axonemal heavy chain 8)
- CTSS (cathepsin S)
- EFS (embryonal Fyn-associated substrate)
- CDH2 (cadherin 2)
- AQP5 (aquaporin 5)
- SEBOX (SEBOX homeobox)
- CNTN2 (contactin 2)
- NDUFS3 (NADH:ubiquinone oxidoreductase core subunit S3)
- ALB (albumin)
- AQP3 (aquaporin 3 (Gill blood group))
- ITGB1 (integrin subunit beta 1)
- LAMB2 (laminin subunit beta 2)
- GYPE (glycophorin E (MNS blood group))
- MMP13 (matrix metallopeptidase 13)
- TGM4 (transglutaminase 4)
- ABCG2 (ATP binding cassette subfamily G member 2 (JR blood group))
- LOXL1 (lysyl oxidase like 1)
- GJA1 (gap junction protein alpha 1)
- LUM (lumican)
- NF2 (NF2, moesin-ezrin-radixin like (MERLIN) tumor suppressor)
- CXCL8 (C-X-C motif chemokine ligand 8)
- RNASE3 (ribonuclease A family member 3)
- CD68 (CD68 molecule)
- OR10K2 (olfactory receptor family 10 subfamily K member 2)
- ITGB2 (integrin subunit beta 2)
- DES (desmin)
- VCAN (versican)
- TGFB3 (transforming growth factor beta 3)
- COX5A (cytochrome c oxidase subunit 5A)
- CD34 (CD34 molecule)
- ENO1 (enolase 1)
- CCR1 (C-C motif chemokine receptor 1)
- CLU (clusterin)
- AQP2 (aquaporin 2)
- HLA-G (major histocompatibility complex, class I, G)
- ABO (ABO, alpha 1-3-N-acetylgalactosaminyltransferase and alpha 1-3-galactosyltransferase)
- MPIG6B (megakaryocyte and platelet inhibitory receptor G6b)
- IL7R (interleukin 7 receptor)

Gene list: keratopathy
